Transcription factor: ZBTB6 (zinc finger and BTB domain containing 6)
Species: Homo sapiens
Database: ChEA3, ARCHS4 co-expression library
Content: the 300 genes whose expression follows the factor's most closely across public RNA-seq samples

Co-expressed genes (300):
ARFIP1, TMX3, OR9G1, MTND5P20, PANK3, NUFIP2, ASB13, FAM114A2, TPT1, PI4K2B, ZNF92, SP1, UHMK1, MTCYBP16, NRAS, PTBP3, TDRD3, EIF5P2, ZDHHC20, METAP1, MRFAP1L1, WDR82, ATXN1L, IPO7, FBXO41,
EIF4B, AK3P3, TNPO1, PUM2, ATF1, CDKN1B, PRDM2, SMG1P2, ELOCP4, NMTRS-TGA3-1, IGHD1-1, IGHD1-14, IGHD1-20, IGHD1-26, IGHD1-7, IGHD1OR15-1A, IGHD1OR15-1B, IGHD2-21, IGHD4-11, IGHD4-17, IGHD4-23, IGHD4-4, IGHD4OR15-4A, IGHD4OR15-4B, IGHD5-12,
IGHD5-18, IGHD5-24, IGHD5-5, IGHD5OR15-5A, IGHD5OR15-5B, IGHD6-13, IGHD6-19, IGHD6-25, IGHD6-6, IGHD7-27, IGHVIII-22-2, TRBD1, TRDD1, TRDD2, TRDD3, TRIM60P10Y, KRTAP5-14P, IGHD3OR15-3A, IGHD3OR15-3B, TSPY21P, FAM76B, ELOCP13, TSPY16P, YWHAEP2, MTND3P3,
CLTC, ACTR2, ELOCP9, IGHD2OR15-2A, IGHD2OR15-2B, CDY8P, FEM1B, ZNF24, SPCS3, G3BP2, ZNF136, RAD23B, MTND3P20, MEF2A, FBXL3, SMCR8, OXCT1, MICU2, IGKV2D-36, ELOCP10, ELOCP34, CANX, MZT1, TRIP12, BTBD1,
DHX9, ZNF217, USP9YP24, OSBPL8, CRIPTOP1, TM9SF3, HNRNPK, HMHB1, GTF3C4, BRK1P2, UBQLN1, IGHVII-67-1, CDC50A, RAD21, EIF3E, PPP4R3B, GIMAP6, PIP5K1A, TMEM123, ATP11B, EGLN1, DICER1, ELOCP17, CSDE1, TRA2B,
CERS6, FDPSP5, UBE2E1, RBM12B, ISY1-RAB43, HNRNPR, NUDT21, MED13, MTPN, NUP153, PPP1R15B, SRSF1, USO1, RBM12, UBE2V1P7, LNPEP, RBMY2UP, XPO1, GDI2, PPP1R8, IGHV5-78, RBM27, NAA50, UNC119B, ABCE1,
APH1A, PPP4R2, ATP13A3, IQGAP1, RNF169, CAPRIN1, TOMM70, RAB10, NAP1L1, G3BP1, TAF9BP1, SERBP1, STRN, RC3H2, ERBIN, EEF1A1, CREBZF, TMEM167A, PTPN11, PPTC7, TOPBP1, NUS1, ABHD17AP7, CBX3, PURB,
PRKAR1A, PAK2, ARL5B, ERH, SLC38A1, RMI1, ZNF664, SLC30A1, LARP4, GSK3B, GTF2A1, UBE3C, HNRNPU, ANTXR2, DDX6, NOP9, SELENOI, ASB7, FAM168B, CGGBP1, LRPPRC, HNRNPF, MAPK6, LBR, PICALM,
TOMM20, ZDHHC5, DDX3X, GIMAP1-GIMAP5, TMED7, SOCS4, CCNT1, ELOCP11, ELOCP16, AGPAT5, IKZF2, CAB39, SLC25A24, ETS1, GRPEL2, HSPA13, UBE2Z, TMPO, RRN3, AP1G1, IPMK, ITPRID2, CD48, LMNB1, CAND1,
SLC71A2, SP3, ATAD1, STARD7, HSPA8, EFR3A, FAR1, TCF20, OXSR1, ALG1L12P, ZFP91, ZBTB34, GNA13, NEK7, ZC3H11A, MTMR4, RIPOR2, KDM7A, N4BP1, MCL1, DDX21, OSGIN2, FAM120A, MGAT2, ANP32A,
ELK4, PDS5A, NUP205, BACH1, EXOC5, ACTR3, BLTP2, IGHV1OR16-2, SLC38A2, MCMBP, IPO5, TET3, AP1AR, CMTM6, TWF1, PTAR1, DCK, KPNB1, FAAP20, RASSF3, ZBTB33, PPP4R3A, GPR107, EIF4G2, CNOT1,
EXOC8, AZIN1, ICE1, AREL1, PPP1R3D, RAB35, SYNCRIP, SMAD4, PATE2, MDFIC, PPP3R1, MED13L, ADO, ARCN1, TRIM25, RLIM, IARS2, SERTAD2, CSTF2T, RHBG, LMBRD2, MOGAT3, RPS21P8, BTBD7, CA5A
